# PD135785

Organism: Homo sapiens
Source: Probes & Drugs

Targets (4):
- F2 (coagulation factor II, thrombin): biochemical pActivity 5.2
- PLAT (plasminogen activator, tissue type): biochemical pActivity 5.44
- PLAU (plasminogen activator, urokinase): covalent; biochemical pActivity 8.22
- PLG (plasminogen): biochemical pActivity 5.38
